# spermatid development

Organism: Homo sapiens
Source: Harmonizome dataset GO Biological Process Annotations 2023
Set type: biological process
Association: gene-biological process associations from curated gene annotations
Measurement: association by literature curation

The process whose specific outcome is the progression of a spermatid over time, from its formation to the mature structure. (Gene Ontology, GO_0007286)

Genes (54):
ACRBP, ADAD2, BBS4, CCDC42, CCDC62, CCDC63, CDYL, CEP57, CFAP73, CIB1, DDX25, DPY19L2, DPY19L2P2, DRC9, EIF4G3, EPC1, FAM9A, FAM9B, FAM9C, FNDC3A, FXR1, GALNTL5, ING2, IQCN, JAM2,
KAT5, KLC3, MEIOC, MKKS, NECTIN2, NME5, PIWIL1, PLD6, PRM2, RFX2, RIMBP3, RIMBP3B, RIMBP3C, RSPH1, SEPTIN14, SOX30, SPACDR, SPANXB1, SPATA16, SPINK2, SUN5, SYCP3, TDRD5, TNP1, TSSK1B,
TSSK2, TTC21A, YTHDC2, ZMYND15

Link: http://amigo.geneontology.org/amigo/term/GO_0007286
